Organism: Homo sapiens
Source: Harmonizome dataset GWASdb SNP-Disease Associations
Set type: disease
Association: gene-disease associations by manual GWAS curation
Measurement: genetic association by data aggregation from genome-wide association and other genetic association studies

Genes (20):
TRPM8 ADARB2 NEDD4L VSTM4 CTIF LIMCH1 GFRA1 CHRM2 ACTN4 SMYD3 SLC35D2 BPIFC FBN2 NBEA LRP1 FOXP1 KSR2 IRAG1 PRDM16 SORBS1

Gene list: migraine with aura
A migraine characterized by migraine headache which is preceded or accompanied by a transient focal neurological phenomenon. (Human Disease Ontology, DOID_10024)
Link: http://jjwanglab.org/gwasdb/gwasdb2/gwasdb2/go_trait/DOID:10024
